TTF1 (transcription termination factor 1)
Homo sapiens, ChEA3 tissue library, hematopoietic

Content: genes co-expressed with the factor in samples of this tissue

Co-expressed genes (300):
PSMA6P2, RPL26P3, NUDT14, RP11-291C6.1, PRC1, HNRNPA1P61, CCDC167, GCNT7, N4BP2, KATNAL2, LRIT3, PSMD7P1, CTC-559E9.2, YPEL5P3, RPL29P2, BCL11A, LSM1P1, BZW1P1, PFN1P12, PWWP2AP1, TRIM33, SNRNP40, AC010518.2, HNRNPDP2, RP11-479I16.2,
TRBJ2-5, DEFB122, SNX8, CRYBB2P1, RP11-602M11.4, LL0XNC01-116E7.1, RPL21P108, RWDD2B, VASH2, TCF25, DCAF13P3, BAD, HEATR4, NBPF25P, MRPL21, DCAF13P1, AC079250.1, RP11-26H16.1, KCNAB1, KMT5C, RP11-726G1.1, RPS3AP26, DOP1B, RP3-525L6.2, KIF3B,
SNX24, GXYLT1, TOPBP1, RAC1P5, SDHAP2, TAMM41, RP11-266K4.1, SNX11, RPL12P43, SLC24A2, HSP90AA4P, G6PC1, YTHDF2, RPS3AP5, RP11-551L14.8, HMGB1P5, UBXN2A, RP11-480O10.2, LYPD4, MYL6B, HILPDA, CCSER2, DAND5, UGT1A7, RP11-599J14.2,
NDUFA5P6, HAUS8P1, ANKRD36, INSYN1, RP11-512N21.1, RP11-11L12.2, NEUROD4, FNTAP1, ANXA13, RPL37P23, CINP, EIF4EBP3, RP11-16F15.2, HIGD1AP17, VPREB1, LPIN2, SREK1IP1, MTND3P19, RP11-51E20.1, MT-CYB, TRNT1, FBXW10, ACOXL, RP11-613M5.2, HSP90AA2P,
SHH, SNX31, RP11-265D20.1, RP3-461F17.3, PAG1, EXOC3L4, RP11-550C4.4, FRMPD3, DUOX1, DPF1, PARP16, RP1-140J1.4, CIRSR, SMIM26, SMARCE1P3, HMGB1P21, SLC28A2, HJURP, ABCB5, NPM1P8, ZNF624, CNEP1R1, RP4-612B18.1, KRT16P4, ACYP1,
UPF2, FRG1HP, RP11-50D9.1, RPL18AP15, AC010468.1, RP1-278E11.3, RHOXF2B, RPL22P19, TACC2, BCL10, PIPOX, HMGB1P28, FRMD7, FANCD2, DENND4C, RP11-20P5.2, BUB1B, ATP8B3, HCG4P7, ZRANB1, TNFAIP8, CYP3A43, CMC2, EZH2, REC114,
RPF2P1, OTUD6A, AGBL4, CENPE, RP11-345K9.3, AC005251.3, MED4, RPL23AP16, RP5-859M6.1, LGI1, PPM1M, CHST6, RP11-267J23.1, AC073657.1, RP11-380I20.2, RP11-137N23.1, PLPP2, RPS7P15, LGALS4, GGT6, RP11-569A2.2, U82670.9, HNRNPA1L3, RTRAF, RP11-358N4.6,
KSR2, PTMAP5, GRAMD2A, KRABD5, EEF1A1P13, MAPK8IP2, IGHVIII-25-1, SMIM11B, PTK6, PRAMEF28P, GAPDHP53, RP11-105L10.1, RP11-144A16.4, DUX4L12, RPL13AP7, CH17-223I5.7, RP11-507A3.1, AC087499.8, AC063956.1, AC063956.2, AC005042.1, AC006499.9, AC007322.5, AC008622.1, AC008641.1,
AC011380.1, AC012363.1, AC016734.1, AC018902.1, AC022210.1, AC026449.1, AC055866.1, AC069499.1, AC073130.2, AC091304.1, AC098784.1, AC104581.1, AC105009.1, AC126407.1, AL049872.1, AL138751.1, AL158839.1, AL356135.1, AP001888.1, CR759815.1, CR847794.1, CT476828.15, CT476828.7, CT476828.8, CTD-2031P19.4,
GU182354.5, GU182358.3, HCG19P, IGHD1-1, IGHD1-14, IGHD1-20, IGHD1-26, IGHD1-7, IGHD1OR15-1A, IGHD1OR15-1B, IGHD2-21, IGHD4-11, IGHD4-17, IGHD4-23, IGHD4-4, IGHD4OR15-4A, IGHD4OR15-4B, IGHD5-12, IGHD5-18, IGHD5-24, IGHD5-5, IGHD5OR15-5A, IGHD5OR15-5B, IGHD6-13, IGHD6-19,
IGHD6-25, IGHD6-6, IGHD7-27, IGHV1OR16-2, IGHVIII-22-2, KRT18P53, NMTRS-TGA3-1, RP1-66C13.2, RP11-145M9.2, RP11-157B13.10, RP11-23E10.5, RP11-324E6.8, RP11-395E19.5, RP11-432M8.4, RP11-435I10.6, RP11-467N20.8, RP11-552E4.4, RP6-166C19.17, RP6-166C19.18, RP6-166C19.20, RP6-166C19.23, RPL41P5, TRBD1, TRDD1, TRDD2,
TRDD3, TSPY16P, USP9YP22, USP9YP24, WI2-1043J20.1, AC087651.1, RP11-627K11.5, GS1-388B5.8, FXYD6P3, RP11-529J17.5, IGHVII-62-1, RP11-17E15.1, TSPY21P, RP11-483E23.12, RP11-536P16.11, TSPY18P, TSPY19P, CH17-184J24.5, RP11-373F14.2, CT47A6, RP5-1193P9.2, RP1-37N7.7, CTD-2057D4.2, ELOCP13, RP13-177J6.1
